Organism: Xenopus laevis
Source: Alliance of Genome Resources disease annotations
Further genes annotated only to more specific terms: 303
Evidence codes: IEA electronic annotation

Associated genes (5):
- gpaa1.L (glycosylphosphatidylinositol anchor attachment 1 L homeolog): implicated via orthology, IEA based on GPAA1 (Hsa)
- mab21l1.S (mab-21-like 1 S homeolog): implicated via orthology, IEA based on MAB21L1 (Hsa)
- mab21l1.L (mab-21-like 1 L homeolog): implicated via orthology, IEA based on MAB21L1 (Hsa)
- pigk.S (phosphatidylinositol glycan anchor biosynthesis class K S homeolog): implicated via orthology, IEA based on PIGK (Hsa)
- lama1.L (laminin subunit alpha 1 L homeolog): implicated via orthology, IEA based on LAMA1 (Hsa)

Disease: cerebellar disease
A brain disease that is characterized by damage to brain substance located in cerebellum; has symptom ataxia, has symptom dysarthria, and has symptom cerebellar cognitive affective syndrome.
Identifier: DOID:2786
Synonyms: cerebellar diseases; Cerebellar Disorder; cerebellar disorders; Cerebellar Dysfunction; Cerebellar Dysfunctions; Cerebellar Syndrome
Parent terms: is a brain disease
Child terms with annotated genes: L-2-hydroxyglutaric aciduria (1); Joubert syndrome (45); pontocerebellar hypoplasia (39); cerebellar hypoplasia (7); leukodystrophy and cerebellar atrophy (2); Dandy-Walker syndrome (10); primary cerebellar degeneration (201)
